Organism: Candida tropicalis MYA-3404
Source: Gene Ontology annotations
Aspect: molecular function
Evidence codes: IEA electronic annotation

Genes annotated directly: enables, IEA (5):
- CTRG_01513 (uncharacterized protein)
- CTRG_01511 (uncharacterized protein)
- CTRG_01510 (uncharacterized protein)
- TES1 (Tes1p)
- TES15 (Tes15p)

GO term: fatty acyl-CoA hydrolase activity
Catalysis of the reaction: a fatty acyl-CoA + H2O = a fatty acid + CoA + H+.
Identifier: GO:0047617
Synonyms: acyl-CoA thioesterase activity; acyl-CoA thiolesterase activity
Parent terms: is a acyl-CoA hydrolase activity
